# POLE

Organism: Homo sapiens
Source: miEAA, NPInter precursor

microRNAs (4):
- hsa-mir-222
- hsa-mir-6807
- hsa-mir-99a
- hsa-mir-99b
